retinal telangiectasia
Mus musculus, Alliance of Genome Resources disease annotations

A group of rare, idiopathic, congenital retinal vascular anomalies affecting the retinal capillaries. It is characterized by dilation and tortuosity of retinal vessels and formation of multiple aneurysms, with different degrees of leakage and exudates emanating from the blood vessels.

Identifier: DOID:7736
Synonyms: retinal telangiectases; retinal telangiectasis
Parent terms: is a telangiectasis; is a retinal vascular disease
Evidence codes: IEA electronic annotation

Associated genes (3):
- Kdr (kinase insert domain protein receptor): marker via orthology, IEA based on KDR (Hsa)
- Vegfa (vascular endothelial growth factor A): marker via orthology, IEA based on VEGFA (Hsa)
- Crb1 (crumbs family member 1, photoreceptor morphogenesis associated): implicated via orthology, IEA based on Crb1 (Rno)
